Set: hsa-miR-144
Species: Homo sapiens
Database: Harmonizome dataset TargetScan Predicted Nonconserved microRNA Targets
Link: http://www.targetscan.org/cgi-bin/targetscan/vert_70/targetscan.cgi?mirg=hsa-miR-144
Set type: microRNA
Association: target gene-microRNA associations predicted using nonconserved miRNA seed sequences
Measurement: association by computational motif search

Genes (386):
TXNRD3, CLDN8, ALDH1L2, TSLIG2, RBM43, NT5DC1, NSMCE3, PHF10, GRHL3, ANO1, RNF13, LRPPRC, TBC1D9B, PMPCB, MYOCD, SLC35A3, REL, PLPP5, RBMXL1, TP53BP2, CXCL11, PRPSAP1, PLG, AFG2B, SLC26A2,
ANGPTL3, ZNF571, SLC66A3, MED4, DSE, CR1, ARHGAP18, MAPK9, ZNF260, CARINH, SACK1D, KCNJ8, EXOC5, TFB1M, WDR3, GART, E2F8, BNIP2, CNOT4, KIF14, NFE2L2, RMDN1, FUCA2, APOOL, MEIOC,
FUT8, GK5, PRKRA, IPO4, SLC39A14, EFEMP1, ABCA12, MPHOSPH6, KCNJ6, EAPP, EFCAB5, C8orf44-SGK3, CLXN, TBC1D19, FSHR, KCTD4, ST3GAL6, SPARCL1, ZKSCAN1, PLGLB1, DTWD1, NIPA2, ZPBP2, PLGLB2, SAV1,
CAAP1, PPM1L, SGK3, TMF1, FGD6, PRPH2, PI15, ACYP2, TRAPPC3L, CPS1, SLC16A14, DNAJC21, GPRASP3, GABRA1, OTOGL, AGMAT, MYO10, MNT, TSEN34, ZNF493, MTMR9, NF1, IL7, ZNF705D, BEX5,
GSTM2, PEX1, RPL37, CMYA5, FAM174A, TMSB4Y, PLA2G7, GOLGA8B, ANKRD20A3P, ANKRD20A2P, ALDOB, NCKAP1, NPY1R, PUS7L, SPAG7, C5orf47, ZNF268, RMDN2, ANKRD20A1, CCNE1, YTHDF2, DIMT1, POMP, PWWP2A, NDNF,
ERLN, GOLGA6C, CPED1, RGS14, DCP1A, ANKRD20A4P, SHISA3, PALS1, IBTK, ANKRD6, KIDINS220, CBLL2, ZNF239, ABCA1, MAP3K8, ZRANB2, SLC15A5, RIOK2, GJB3, WIF1, GJB7, TBX1, SLC44A5, DTWD2, HEATR4,
PRH2, RALYL, C17orf100, FZD6, DNAI4, ATP2B1, MBNL2, ATXN3L, ZNF607, PGBD2, GPR137C, ITPRIPL2, MANF, KLRC4, ZNF431, WEE2, SLC22A3, IRAK4, FHIP2A, NCF2, CEP68, IGFBP1, RIGI, ARHGEF38, CCR2,
SNAPC3, FASTKD5, URI1, GLI2, TMEM67, EXPH5, SMAD9, LPAR4, ARHGAP42, SLC35A5, TMBIM4, RPS24, ELOVL2, ZNF570, TUBGCP5, CLEC1A, TEK, FAT3, OTC, DDIAS, GALNT5, SYAP1, SAMTOR, HAT1, DYNC2LI1,
UNC5CL, DDX43, HAUS6, HSPA1B, IL15, HINT3, ANKRD27, SLC22A10, FPR2, CBX1, RNASE11, ADAMTS5, DENND1B, TNPO1, SLC30A9, LY75-CD302, CAP2, UBR3, SP4, CD302, ABCA5, BCAS1, CENPK, GRK3, RASGRF1,
GOLGA6L9, MCMDC2, SNAP91, BMPR1A, EPB41L2, UPRT, CHRAC1, RSRC1, CEP63, XRCC6, CCDC152, RNF6, MINAR1, RGS17, GPR83, PGRMC1, KLHL7, RET, NPHP1, LRP12, SUPT7L, MTRF1, LEFTY1, ZBED11, DNAJC10,
VANGL1, NUDT21, ZNF761, ZNF765, ST6GAL2, BRD10, FLT1, ZNF350, NIN, RARB, WDCP, STYK1, CLIC2, TBC1D5, PRKX, GTF2H2C_2, FAM217B, ZNF772, PAIP2, USP47, C19orf12, LACTB2, EFHD1, NRG1, AGFG1,
SHPRH, GGCT, C21orf91, TBC1D32, AKAP12, ERAP2, P4HA1, ZNF275, CNTD1, PTGR3, PAXBP1, SLC25A27, C5orf15, ALS2, CHM, VPS35, SALL1, HDAC8, SMAD1, ZNF485, ALG6, PCDH20, ZFY, HMGCR, RIN2,
RASA3, GFRA2, PDE8A, TRPM7, MAOB, NFXL1, GTF2H2C, BACH1, NPAT, DPH6, MYOT, KCTD8, CDC42SE2, TRPM1, ASCL1, AKIRIN1, ZSCAN26, COQ10A, NECAB1, BTAF1, ABI1, NDRG3, KRTAP3-2, GTF2H2, CDKN2B,
B3GLCT, IFRD1, CDC50B, ZNF302, ALKBH1, SYTL2, STAT1, TM4SF18, TPRG1, AXL, SRPK1, MAPK6, NAP1L3, STAM2, BRCC3, HECTD2, SS18, MCM9, DHX58, CASP3, AOPEP, MTRF1L, SLC16A12, LIPH, BBS7,
MMP16, FPGT, DTNA, MMGT1, DVL1, HYCC2, SNX16, CADPS, AKAP1, SLC25A40, ARSK, CRBN, THAP5, TSPYL1, NCKAP5, SEMA6D, ATP6V1C1, PDK4, QSER1, EMG1, ATF1, RBM7, ZNF235, FNDC3A, JAK2,
WDR41, KCNMB3, ZNF714, GTF3C4, RAVER2, HHEX, EVPLL, ZNF420, LUZP2, ZNF585B, HMGCLL1
